Organism: Homo sapiens
Source: Enrichr library GO Molecular Function 2026
Set type: genes annotated to a Gene Ontology molecular function
Resource: http://www.geneontology.org/

Genes (50):
NYNRIN, ZC3H12A, EXOG, ELAC2, ENDOV, KHNYN, RCL1, PPP1R8, ZC3H12B, RNASEK, PIWIL4, ENDOU, ZC3H12D, AGO1, TSEN2, RNASET2, MBLAC1, PIWIL2, NOB1, PIWIL1, AGO2, INTS11, YBEY, RPP40, SND1,
ANKZF1, RIDA, RNASEL, PIWIL3, STK31, ERN1, SLFN13, ENDOG, TSEN34, AGO4, AGO3, ZC3H12C, ERN2, LACTB2, PLD6, SLFN14, FASTKD5, RNASE8, RNASE1, RNASE4, ANG, CPSF3, TSNAX, SMG6, DICER1

Gene list: RNA Endonuclease Activity (GO:0004521)
